tail dragging
Mus musculus, Mouse Genome Informatics, Mammalian Phenotype annotations of single-gene genotypes

pulling the tail along with difficulty or effort; may be due to paralysis or weakness

Identifier: MP:0005507
Parent terms: is a abnormal tail movements

Genes whose perturbation gives this phenotype (4):
- Cplx2 (complexin 2): Cplx2<tm1Bros>/Cplx2<tm1Bros> PMID:12915444
- Kctd1 (potassium channel tetramerisation domain containing 1): Kctd1<Mhdahst014>/Kctd1<+> PMID:28818080
- Ndufs4 (NADH:ubiquinone oxidoreductase core subunit S4): Ndufs4<tm1.1Rpa>/Ndufs4<tm1.1Rpa> PMID:20534480
- Thbs2 (thrombospondin 2): Thbs2<tm1Bst>/Thbs2<tm1Bst> PMID:9442117
